GO0045954 positive regulation of natural killer cell mediated cytotoxicity
Homo sapiens, miEAA, miRWalk GO mature

microRNAs (17):
hsa-miR-124-3p, hsa-let-7b-5p, hsa-miR-615-3p, hsa-miR-142-3p, hsa-miR-320a-3p, hsa-miR-23b-3p, hsa-miR-192-5p, hsa-miR-1229-3p, hsa-miR-877-3p, hsa-miR-324-3p, hsa-miR-484, hsa-miR-93-3p, hsa-miR-16-5p, hsa-miR-15a-5p, hsa-miR-222-3p, hsa-miR-335-5p, hsa-miR-26b-5p
